Organism: Homo sapiens
Source: Harmonizome dataset GeneRIF Biological Term Annotations
Set type: biological term
Association: gene-biological term associations from literature-supported statements describing functions of genes
Measurement: association by literature curation

Genes (1459):
AAA1, ABCA1, ABCA13, ABCB1, ABCB6, ABCC3, ABCF2, ABCG2, ACACB, ACAD9, ACADSB, ACAN, ACE, ACHE, ACKR1, ACP1, ACP3, ACSF3, ACSL4, ACTB, ACTC1, ACTN3, ACTN4, ACVR1, ADAM10,
ADAM12, ADAM17, ADAM8, ADAMTS19, ADAMTSL3, ADARB1, ADD2, ADGRB3, ADH1B, ADH1C, ADIPOQ, ADIPOR1, ADIPOR2, ADM, ADORA1, ADORA2B, ADRA1A, ADRA2A, ADRB3, ADRM1, AFDN, AGAP1, AGER, AGGF1, AGR2,
AGT, AGTR1, AHI1, AHR, AKR1B10, AKR1B15, AKT1, AKT3, ALAS1, ALCAM, ALDH1A1, ALK, ALOX15, ALPL, ALPP, AMELX, AMIGO2, ANGPTL4, ANKH, ANKK1, ANKRD11, ANLN, ANO2, ANXA1, ANXA2,
ANXA6, ANXA7, APC, APLN, APOA2, APOA4, APOB, APOBEC3C, APOC1, APOC3, APOE, APOH, APP, AQP1, AQP2, AR, ARF1, ARF6, ARHGAP29, ARHGAP32, ARL6IP5, ARNT, ASAH1, ASIC2, ASNS,
ASPN, ATM, ATOH1, ATP1B2, ATP6V0C, ATRX, ATXN1, AURKA, AUTS2, AXIN2, AZGP1, B4GALT1, BACE1, BACH2, BAG3, BCHE, BCKDHA, BCL2, BCL2L1, BCL2L10, BCL2L11, BCL2L14, BCL6, BCORL1, BCR,
BDNF, BEST1, BEX1, BGLAP, BICD2, BID, BIN1, BIRC5, BLOC1S2, BMI1, BMP4, BMP7, BMPR1A, BRAF, BRCA1, BRCA2, BRSK1, BRSK2, BSG, BTG4, BTNL2, BZW1, C1GALT1C1, C3, CA9,
CACNA1G, CACNG3, CACYBP, CADM1, CADM4, CAGE1, CALCR, CALHM1, CALR, CAMTA1, CAPG, CAPN1, CAPN10, CAPN2, CAPN5, CASP1, CASP7, CASR, CAVIN3, CBX4, CCBE1, CCDC136, CCDC22, CCKBR, CCL2,
CCL22, CCL3, CCL5, CCNB1, CCNC, CCND1, CCR2, CD14, CD209, CD226, CD34, CD3G, CD4, CD46, CD70, CDA, CDC25A, CDC42, CDC45, CDC5L, CDH1, CDH11, CDH2, CDK5, CDK6,
CDKL3, CDKN1A, CDKN1B, CDKN1C, CDKN2A, CEACAM21, CEBPA, CELF2, CELSR1, CEP152, CER1, CES1, CETP, CFH, CFL1, CFTR, CGB3, CHAT, CHD5, CHDH, CHEK1, CHEK2, CHGB, CHI3L1, CHRFAM7A,
CHRM2, CHRNA2, CHRNA3, CHRNA4, CHRNA5, CHRNA7, CHRNB2, CHURC1, CISD1, CIZ1, CLCN3, CLDN1, CLDN23, CLDN7, CLEC14A, CLEC4A, CLN8, CLOCK, CLPS, CLU, CMA1, CMIP, CNGB3, CNTF, CNTN4,
CNTN5, COA6, COL11A1, COL12A1, COL18A1, COL1A1, COL4A1, COL4A5, COL5A2, COL5A3, COL7A1, COL8A1, COL8A2, COL9A2, COMT, COPG2, CORO2A, CORT, CPA5, CPEB4, CPLANE1, CRABP1, CRHR1, CRLS1, CRMP1,
CRY1, CRYM, CSF1, CSF1R, CSMD3, CSPG4, CSPG5, CSRNP1, CST5, CST6, CTAGE1, CTLA4, CTNNAL1, CTNNB1, CTNND1, CTSB, CTSD, CTTN, CUL1, CX3CL1, CXCL1, CXCL10, CXCL12, CXCL3, CXCL8,
CYB561D2, CYBA, CYGB, CYP11A1, CYP17A1, CYP19A1, CYP1A1, CYP1B1, CYP24A1, CYP27A1, CYP2C19, CYP2J2, CYP2R1, CYP3A5, CYP4A11, DAD1P1, DAOA, DAOA-AS1, DAPK1, DAZL, DBH, DCAF1, DCAF12, DCC, DCDC2,
DCHS2, DCLK1, DCN, DDB2, DDX11, DDX3X, DEFB1, DELEC1, DENND2D, DEXI, DFNB13, DGKI, DIO2, DIRAS3, DISC1, DISP1, DKK1, DKK3, DLEC1, DLG3, DLGAP3, DLK1, DNAAF1, DNAAF4, DNAH8,
DNAJB8, DNAJC11, DNAJC9, DNAL1, DNM1, DNMBP, DNMT1, DNMT3A, DNMT3B, DOCK4, DPCD, DPP4, DPP6, DPYSL3, DRD1, DRD2, DRD3, DRD4, DRG1, DSP, DTL, DTNBP1, DUSP22, DUSP6, DUX4L1,
DYNLT2, DYRK1A, DYSF, DYT17, DYT7, E2F1, E2F3, E2F5, EARS2, ECA1, ECRG4, ECT2, EDA, EDNRB, EEA1, EFNB2, EGFLAM, EGFR, EGLN1, EHF, EI24, EIF3B, EIF4A2, EIF4E, EIF4G1,
ELAC2, ELF3, ELMO1, ELMOD2, ELN, ELOC, ELP1, EMC7, EMP2, EMSY, ENAM, ENG, ENO1, ENPP1, ENPP2, EPHA3, EPYC, ERBB2, ERCC2, ERG, ERI1, ESM1, ESR1, ESR2, ESRRA,
ETS1, EVC2, EXOC4, EXOC5, EXOG, EYA1, EYA2, EZH2, F11, F2, F3, F5, FABP4, FADS3, FAIM2, FAM13A, FAM53B, FAP, FASLG, FBLN1, FBN1, FBN3, FBXO28, FBXW11, FCGR2A,
FCGR2B, FDFT1, FEZF2, FFAR1, FGA, FGB, FGF1, FGF10, FGF2, FGF23, FGF9, FGFR1, FGFR2, FGFR3, FGG, FKBP10, FKBP4, FKBP5, FKBPL, FLNC, FLT3, FLVCR2, FN1, FNBP4, FOS,
FOXC2, FOXD3, FOXO1, FOXP1, FOXP3, FREM1, FRMD4A, FSCN1, FSHR, FST, FTO, FURIN, FZD6, G6PC3, G6PD, GABRA5, GABRE, GAD1, GAD2, GADD45A, GADD45B, GAK, GAL, GALR1, GAPDH,
GAS1, GATA4, GATD3, GBA2, GCA, GCFC2, GCG, GCK, GCKR, GCLC, GDNF, GDPD2, GEM, GFM2, GHRL, GHSR, GLCE, GLIS3, GLYAT, GNA12, GNAI2, GNAI3, GNAQ, GNAT1, GNB1,
GNB3, GNE, GNLY, GNPAT, GNRH1, GPAA1, GPC3, GPC5, GPD1, GPR107, GPR18, GPR87, GPRASP1, GPSM1, GPX3, GRIK2, GRIN2A, GRIN2B, GRM5, GSK3B, GSTM1, GSTO2, GSTP1, GSTT1, GTF2A1,
GUCY2D, GZMB, H6PD, HAAO, HACE1, HAND2, HAX1, HCCS, HCG22, HDAC1, HDAC2, HDAC3, HERPUD1, HFE, HGF, HHIPL2, HIC1, HIF1A, HIVEP3, HK1, HLA-A, HLA-B, HLA-C, HLA-DPA1, HLA-DPB1,
HLA-DQA1, HLA-DQB1, HLA-DRB1, HLA-DRB3, HLA-G, HLTF, HMCN1, HMGA1, HMGA2, HMGB1, HMOX1, HNF1A, HNF4A, HNRNPH1, HNRNPK, HNRNPU, HOXA3, HOXA5, HOXD3, HP, HPN, HPRT1, HRAS, HSD17B7, HSP90AA1,
HSP90AA2P, HSPA13, HSPA5, HSPA9, HSPB8, HTATIP2, HTR1B, HTR3C, HTRA1, HTT, ICAM1, ID1, IDH1, IDH2, IDO1, IFIH1, IFNA17, IFNA2, IFNG, IFNGR1, IGF1, IGF1R, IGF2, IGF2BP3, IGFBP3,
IGFBP4, IGKC, IGSF1, IGSF11, IKZF1, IKZF3, IL10, IL11RA, IL12B, IL13RA1, IL13RA2, IL15, IL17A, IL17F, IL18, IL1A, IL1B, IL1RAP, IL1RAPL1, IL1RAPL2, IL1RN, IL2, IL21, IL2RA, IL2RB,
IL33, IL4R, IL6, IL6ST, INF2, ING1, ING3, INHA, INHBA, INHBB, INPPL1, INS, INSC, INSR, IRF1, IRF6, IRX2, ISCU, ISG15, IST1, ITGA1, ITGA2, ITGA2B, ITGA3, ITGA4,
ITGA6, ITGA9, ITGAV, ITGB1, ITIH4, ITM2B, JADE1, JAG1, JAK2, JAM3, JARID2, JCAD, JMJD1C, KANK1, KATNIP, KCNA5, KCNH2, KCNJ1, KCNJ10, KCNJ11, KCNJ18, KCNJ2, KCNK6, KCNQ1, KCNRG,
KCNV2, KCTD18, KDM1A, KDM3B, KDM5A, KDM8, KDR, KERA, KIAA0319, KIAA0319L, KIF14, KIF1B, KIF2C, KIF3A, KIR2DL5A, KIR3DL1, KL, KLF6, KLF7, KLK6, KLRC1, KLRK1, KRAS, KRT10, KYNU,
LAG3, LAIR1, LAMB2, LATS1, LBH, LCN1, LCN2, LEPR, LETM1, LGALS1, LGALS3, LGALS8, LGI2, LGR4, LHCGR, LIPC, LMNA, LMO1, LMO2, LORICRIN, LPA, LPIN2, LPP, LRBA, LRP1B,
LRP5, LRP6, LRPAP1, LRPPRC, LRRC7, LRRK2, LRRTM3, LRSAM1, LSAMP, LTBP1, LTBP2, LTF, LTO1, LUM, LYN, LYPD3, LYRM4, MACC1, MACROD2, MAD1L1, MAD2L2, MAGEA1, MAGEA3, MAL, MAMLD1,
MAP3K14, MAP3K7, MAP7, MAPK1, MAPK14, MAPK8, MAPT, MBL2, MBP, MC1R, MC4R, MCOLN1, MDK, MDM2, MDM4, MEF2A, MEFV, MEG3, MEPE, MEST, MET, METAP2, MFHAS1, MGAT1, MGLL,
MGMT, MIA, MICA, MICAL2, MID2, MIER3, MIF, MIPOL1, MIR100, MIR103A1, MIR103A2, MIR122, MIR126, MIR129-1, MIR129-2, MIR135A1, MIR137, MIR138-2, MIR140, MIR143, MIR144, MIR145, MIR148A, MIR155, MIR192,
MIR196B, MIR206, MIR21, MIR217, MIR22, MIR224, MIR29A, MIR301A, MIR302A, MIR30B, MIR31, MIR326, MIR34A, MIR365A, MIR372, MIR374A, MIR375, MIR451A, MIR452, MIR483, MIR488, MIR497, MIR502, MIR663A, MIR9-1,
MIR9-2, MLEC, MLH1, MLXIP, MMAA, MMP1, MMP11, MMP19, MMP2, MMP3, MMP7, MOS, MPP3, MRI1, MRPL19, MSLN, MSRA, MSRB1, MSS51, MST1R, MT-ND5, MT-ND6, MTCH1, MTHFD1, MTHFD1L,
MTHFR, MTOR, MTR, MTRF1L, MUC15, MUC2, MUC22, MXI1, MYBL2, MYC, MYCN, MYH2, MYH3, MYO18B, MYO1E, MYOC, MYP2, MYP3, MYT1L, NAMPT, NAPG, NAT1, NAT2, NBPF12, NCK2,
NCOR2, NDRG2, NDRG4, NDST4, NECTIN4, NEDD4L, NEDD9, NEFH, NEIL1, NELL1, NES, NEURL1, NEWENTRY, NF1, NFE2L2, NFIC, NFKB1, NGF, NHERF1, NIPA1, NIPA2, NISCH, NIT2, NKD2, NLGN4X,
NLRP1, NLRP3, NME8, NMU, NNMT, NOB1, NOBOX, NOP53, NOS1, NOS1AP, NOS2, NOS3, NOTCH3, NOTCH4, NOX1, NOX3, NPAS2, NPM1, NPRL3, NPSR1, NPTXR, NPY2R, NQO1, NR3C1, NR3C2,
NR4A2, NRAP, NRAS, NRCAM, NRG1, NRSN2, NRXN1, NSD3, NTRK2, NTRK3, NUAK1, NUCKS1, NUP88, NXPH1, OAS1, OCA2, OCM, OGG1, OLFM3, OLFM4, OLIG2, OLR1, ONECUT1, OPCML, OPRD1,
OPTC, OPTN, OSCP1, OSMR, OTX1, OXT, PACRG, PADI4, PAK1, PANO1, PARK10, PARK7, PARP1, PARVB, PAX4, PAX6, PBK, PCDH11X, PCDH11Y, PCDHA1, PCDHA3, PCDHA@, PCDHB@, PCDHG@, PCLO,
PCSK6, PDC, PDCD1LG2, PDCD6, PDE4D, PDE7B, PDE8A, PDE8B, PDGFA, PDGFRB, PDLIM5, PDX1, PDYN, PDZD7, PDZK1, PECAM1, PEMT, PET100, PEX12, PF4, PFN1P3, PGAP3, PGR, PHB1, PHF11,
PHOX2A, PIP4K2A, PITX2, PIWIL1, PJA1, PLA2G7, PLAGL1, PLAU, PLAUR, PLB1, PLCH2, PLD2, PLEKHG3, PLEKHO1, PLIN1, PLOD1, PLTP, PODXL, POF1B, POLG2, POMC, POSTN, POU4F3, POU5F1, POU5F1B,
PPARA, PPARG, PPARGC1A, PPFIA1, PPIA, PPIB, PPM1L, PPP1CC, PPP3CB, PRAF2, PRAME, PRDM1, PRDM2, PRDX1, PRDX2, PRKCA, PRKCB, PRKCI, PRKN, PRL, PRLR, PRNP, PROX1, PRPH2, PRPS1,
PRPS1L1, PRRG4, PRSS3, PRSS35, PRSS56, PRSS8, PSCA, PSEN1, PSIP1, PSMB10, PSMB7, PSMD2, PTCH1, PTCHD1, PTCSC3, PTEN, PTGDR, PTGR1, PTGS1, PTGS2, PTP4A3, PTPN11, PTPN2, PTPN22, PTPRD,
PTPRJ, PVT1, PXDN, QTMAN, RAB27A, RAB29, RAB3GAP1, RABL3, RAC1, RAD51, RAMP1, RASSF10, RASSF2, RASSF5, RBMY1A1, RCAN1, REEP1, REEP3, REG3A, REG4, RELN, RET, RETN, REXO6P, RFC3,
RFLNA, RFX4, RGS17, RGS4, RHOA, RHOB, RLN1, RLS4, RNASEL, RNASET2, RND3, RNF11, RNF17, RNF5, RNF7, ROCK1, ROCK2, RP1, RPA3, RPL19, RPS6KA6, RRBP1, RRP1B, RSF1, RTEL1,
RTN4R, RUNX1, RUNX2, RXRA, RYR1, S100A1, S100A8, S100A9, SALL4, SARM1, SASH1, SATB1, SBSN, SCGB2A2, SCN2A, SCN2B, SCN3B, SCN5A, SCN9A, SCNN1A, SCNN1D, SDC4, SEC13, SEC14L1, SEC62,
SELP, SELPLG, SEMA3A, SEMA3B, SEMA4F, SEMA5A, SEMG1, SERPINA1, SERPINA4, SERPINB6, SERPINE2, SERPINI2, SEZ6, SFRP1, SFRP4, SGK1, SH2B1, SH2B3, SH3GL3, SHC1, SHFM2, SHPRH, SIK1, SIRT2, SIX1,
SLAMF1, SLC11A1, SLC12A2, SLC12A3, SLC16A11, SLC19A1, SLC19A3, SLC22A2, SLC22A6, SLC24A5, SLC26A6, SLC27A4, SLC28A1, SLC29A3, SLC2A1, SLC31A1, SLC35A3, SLC35D3, SLC35F6, SLC38A9, SLC39A6, SLC40A1, SLC45A2, SLC4A1, SLC52A3,
SLC5A4, SLC5A8, SLC67A1, SLC6A14, SLC6A3, SLC6A4, SLC7A10, SLCO1B1, SLIT2, SMAD6, SMARCA2, SMCHD1, SMOC2, SNCA, SNORD50A, SNX8, SOAT2, SOD1, SOD2, SORL1, SOX12, SOX9, SP1, SPAG7, SPATA4,
SPATS2L, SPINT2, SPOCK2, SPOP, SPP1, SPP2, SPRY1, SPRY2, SPTA1, SRCIN1, SRD5A1, SRD5A2, SREBF1, SRP9, SRRM2, SSPN, SSR4, SSTR2, STAG1, STAT1, STAT2, STAT3, STIP1, STK39, SUGCT,
SULT4A1, SYK, SYNJ1, TAB2, TACC3, TAF4B, TAL1, TARDBP, TAX1BP3, TBATA, TBC1D10A, TBX2, TBX4, TCEAL7, TCF12, TCF21, TCF7L2, TCOF1, TDRG1, TEAD4, TECTA, TENT5A, TERT, TES, TFAP2B,
TFF1, TFF2, TFF3, TFRC, TGFA, TGFB1, TGFB3, TGFBI, TGFBR1, TGIF1, TGM2, TGM3, THSD1, THY1, TIGD3, TIMP1, TIMP3, TKTL1, TLR10, TLR2, TLR4, TM2D3, TMEM107, TMEM132D, TMEM38B,
TMEM67, TMPRSS11A, TNF, TNFAIP3, TNFRSF10B, TNFRSF11A, TNFRSF14, TNFRSF17, TNFRSF1A, TNFRSF1B, TNFRSF9, TNFSF10, TNFSF11, TNFSF13B, TNFSF18, TNFSF8, TNKS, TNMD, TNNI3, TNXB, TP53, TP53I11, TP73, TPBG, TPI1,
TPM1, TPO, TPR, TRA, TRAF5, TRAF6, TRIB2, TRIM26, TRIM3, TRIM32, TRIO, TRPC1, TRPC3, TRPC4, TRPC5, TRPC6, TRPC7, TRPM2, TSC22D3, TSEN15, TSHZ1, TSLP, TSPY1, TTBK1, TTN,
TUB, TUBA1B, TUBB3, TUSC1, TUSC2, TWIST2, TYMP, TYR, UACA, UBE2QL1, UBE3C, UBE4B, UCP1, UGDH, UHMK1, UMOD, UNC5A, UQCC2, UQCR10, UROD, USF1, USP18, UTS2R, VASH1, VAV2,
VAV3, VCAM1, VCP, VDR, VEGFA, VHL, VIL1, VSX1, VTCN1, VWA2, VWA5A, VWF, WASF2, WASL, WDR11, WDR17, WEE1, WFS1, WIF1, WNT10A, WNT10B, WT1, WWOX, WWP2, XAF1,
XBP1, XPA, XPC, XRCC1, XRCC4, XYLT1, XYLT2, YEATS4, YTHDC2, YWHAB, YWHAE, ZBTB33, ZBTB7A, ZCCHC12, ZEB1, ZEB2, ZFHX3, ZFHX4, ZFP36L2, ZFP57, ZFP69, ZIC1, ZIC2, ZMYND10, ZMYND15,
ZNF133, ZNF202, ZNF217, ZNF280D, ZNF365, ZNF385D, ZNF433, ZNF711, ZNF778

Gene list: candidate
